Organism: Nakaseomyces glabratus CBS 138
Source: Gene Ontology annotations
Aspect: molecular function
Evidence codes: IEA electronic annotation

Genes annotated directly (1):
- CAGL0L11902g: enables, IEA

GO term: AMP kinase activity
Catalysis of the reaction: ATP + AMP = 2 ADP.
Identifier: GO:0004017
Synonyms: adenylate kinase activity
Parent terms: is a nucleoside monophosphate kinase activity
